# UAUACAG

Organism: Rattus norvegicus
Source: miEAA, miRBase Seed family mature

microRNAs (1):
- rno-let-7f-2-3p
